endothelial tip cell
Danio rerio, Alliance of Genome Resources curated wild-type expression

A specialized endothelial cell that senses extracellular signals and guides the directed growth of blood vessels.

Identifier: ZFA:0009303
Synonyms: endothelial tip cells
Parent terms: is a blood vessel endothelial cell
Aspect: zebrafish anatomy

Genes expressed here (3):
- cxcr4a (C-X-C motif chemokine receptor 4a): (Pharyngula:Prim-25, RNA in situ) PMID:21429983
- flt4 (fms related receptor tyrosine kinase 4): (Pharyngula:Prim-5, RNA in situ) PMID:25056693; (Pharyngula:Prim-5, RNA in situ) PMID:17259972
- kdrl (kinase insert domain receptor like): (Pharyngula:Prim-15, RNA in situ) PMID:22921365
